# positive regulation of erythrocyte enucleation

Organism: Mus musculus
Source: Gene Ontology annotations
Aspect: biological process
Evidence codes: IMP mutant phenotype

Any process that increases the frequency, rate or extent of erythrocyte enucleation.

Genes annotated directly (1):
- Trim58 (tripartite motif-containing 58): involved in, IMP PMID:25241935

Identifier: GO:0061931
Parent terms: is a positive regulation of cellular component organization; is a regulation of erythrocyte enucleation
Regulates: positively regulates erythrocyte enucleation
